Organism: Danio rerio
Source: FishEnrichr library GO Biological Process GeneRIF Predicted zscore
Set type: genes predicted for the term from their co-expression with genes already linked to it

Genes (83):
aicda, asic1a, asic4a, atp6v0cb, atp6v1b2b, atp6v1h, avpr1ab, cdk5r1b, cds2, celf2, cers1, clstn1, cxcr2, cyp21a2, dner, elovl5, fat3a, fgf1a, flot1a, foxo6a, foxo6b, frzb, galr2b, gcgrb, gdnfa,
gpr151, hdac9b, hsp70.3, hsp90aa1.2, ifng1r, irx3b, kcnj13, kidins220b, kif1b, kif5aa, klf7a, lgr4, lhx9, lnx1, LOC100149700, lurap1, ly86, msi2b, mul2, mxtx2, nav3, npas4a, npas4l, nr4a3, nr5a1a,
nrg1, nrp2b, nsfa, nsmfb, ntrk2b, ntrk3a, olfm1a, olfm1b, onecut1, pcdh15a, pcdh17, pomk, ppm1e, pth4, scube1, sema5a, sema6a, sim1a, sirt1, slc4a1b, slit1a, slit2, sox17, sox6, spon1b,
spred2b, stmn4, sulf2b, tcf7l2, tgfbi, tmem41b, upk3b, zic3

Gene list: oocyte maturation (GO:0001556)
